Relations of Homo sapiens MTCL1 in MSigDB transcription factor motif sets, through Pathway Commons

MTCL1 has its expression controlled by PITX2.